Organism: Homo sapiens
Source: GenCC gene-disease validity submissions

Genes (1):
- PLD4 (phospholipase D family member 4): moderate (autosomal recessive, ClinGen) PMID:30679154 PMID:40931063

Disease: systemic lupus erythematosus 18
Identifier: MONDO:1060185
